Organism: Homo sapiens
Source: Enrichr
Each entry lists genes associated with a disease.

## SEBORRHEIC KERATOSIS
Genes: LGALS7, KRT14, KRT1, KRT5, ACTB, ACTG1

## SKIN BENIGN NEOPLASM
Genes: LGALS7, CTNNB1, KRT14, KRT1, KRT5, ACTB, ACTG1

## WAARDENBURG SYNDROME
Genes: EDNRB, EDN3, PAX3, SNAI2, SOX10, MITF

## COLITIS
Genes: IRF5, IL23R, PTPN2, IL10RB, ABCB1, IL10RA

## HEART SEPTAL DEFECT
Genes: CITED2, GATA6, NKX2-5, MYH6, TLL1, ACTC1, TBX20, GATA4

## HYPOLIPOPROTEINEMIA
Genes: APOA1, ANGPTL3, LCAT, APOB, MTTP, ABCA1, PCSK9

## MYELOFIBROSIS
Genes: CALR, TET2, JAK2, MPL, IDH2, IDH1

## ADAMS-OLIVER SYNDROME
Genes: DOCK6, RBPJ, EOGT, NOTCH1, ARHGAP31, DLL4

## PROTEINURIA
Genes: PIGT, LAMB2, NPHS1, PLCE1, NPHS2, PIGA, WT1

## 46,XX SEX REVERSAL
Genes: SOX3, NR5A1, SRY, SOX9, WT1

## CHILDHOOD ABSENCE EPILEPSY
Genes: GABRG2, JRK, CACNA1H, GABRA1, GABRB3

## ACHROMATOPSIA
Genes: GNAT2, CNGB3, CNGA3, PDE6H, PDE6C

## UREA CYCLE DISORDER
Genes: NAGS, ARG1, SLC25A13, CPS1, OTC, ASS1

## FAMILIAL HYPERLIPIDEMIA
Genes: APOE, LDLRAP1, LPL, LDLR, APOC2, APOB, PCSK9

## NEPHROTIC SYNDROME
Genes: PLCE1, LAMB2, NPHS1, NPHS2, WT1

## PURINE-PYRIMIDINE METABOLIC DISORDER
Genes: HPRT1, XDH, DPYD, MOCOS, APRT

## CREUTZFELDT-JAKOB DISEASE
Genes: APOE, C1QA, C3, YWHAZ, APCS, C1QC, PRNP, C1QB

## CONGENITAL GENERALIZED LIPODYSTROPHY
Genes: KCNJ6, AGPAT2, CAV1, CAVIN1, PCYT1A, BSCL2

## JACOBSEN SYNDROME
Genes: ETS1, BSX, FLI1, ARHGAP32, NRGN

## THYROID GLAND MEDULLARY CARCINOMA
Genes: APOE, CHGB, APOA4, CALCB, APCS, CALCA

## MYCOSIS FUNGOIDES
Genes: KRT14, KRT1, KRT5, ACTB, ACTG1

## COCKAYNE SYNDROME
Genes: ERCC3, ERCC8, ERCC5, ERCC6, ERCC4, ERCC2

## METABOLIC DYSFUNCTION-ASSOCIATED STEATOTIC LIVER DISEASE
Genes: TRIB1, APOC3, GCKR, PNPLA3, MBOAT7, TM6SF2

## EPISODIC KINESIGENIC DYSKINESIA 1
Genes: CHRNA4, SLC2A1, KCNA1, PRRT2, PNKD, DEPDC5

## PERRAULT SYNDROME
Genes: LARS2, CLPP, TWNK, HSD17B4, HARS2

## RHEUMATIC DISEASE
Genes: IRF5, TNFSF4, STAT4, BLK, BANK1, PTPN22

## MAPLE SYRUP URINE DISEASE
Genes: BCKDHA, DBT, PPM1K, BCKDHB, DLD

## APP-RELATED CEREBRAL AMYLOID ANGIOPATHY
Genes: CST3, APOE, APP, APCS, SERPINA3

## PARTIAL LIPODYSTROPHY
Genes: ADRA2A, LIPE, AKT2, PLIN1, PPARG, CIDEC, LMNA

## PHEOCHROMOCYTOMA
Genes: SDHD, KIF1B, RET, SDHA, TMEM127, VHL, SDHB

## FUCHS' ENDOTHELIAL DYSTROPHY
Genes: TCF4, ZEB1, KANK4, SLC4A11, COL8A2, ATP1B1, LAMC1, AGBL1

## METHYLMALONIC ACIDEMIA
Genes: MMADHC, MCEE, MMUT, MMAA, MMAB

## ALPORT SYNDROME
Genes: KCNE5, COL4A3, MYH9, AMMECR1, ACSL4, COL4A4, COL4A5

## ATHEROSCLEROSIS
Genes: RSAD2, APOA1, LDLRAP1, CETP, APOB, ABCA1, APOBR, LPA

## PRIMARY POLYCYTHEMIA
Genes: BPGM, EGLN1, EPAS1, EPO, EPOR, VHL

## PERMANENT NEONATAL DIABETES MELLITUS
Genes: INS, ABCC8, PDX1, GCK, KCNJ11

## EPIDERMAL NEVUS
Genes: NRAS, PIK3CA, FGFR2, KRAS, FGFR3, HRAS

## MECKEL SYNDROME
Genes: CC2D2A, CEP290, B9D1, TMEM216, B9D2, RPGRIP1L, MKS1, TMEM67

## GANGLIOSIDOSIS
Genes: GM2A, HEXA, GLB1, HEXB, PSAP

## HOMOCYSTINURIA
Genes: MTRR, MTHFR, MTR, MMADHC, CBS


Collection: Jensen DISEASES Curated 2025
